# BL4209 (TCEB3)

Organism: Homo sapiens
Source: Harmonizome dataset NURSA Protein Complexes
Set type: protein complex
Association: protein-protein complex associations by identification of protein in complex recovered using IP-MS
Measurement: protein complex by immuno-precipitation followed by mass spectrometry

Genes (258):
ABCF1, ABRAXAS2, ACTB, ACTC1, ACTG1, ACTG2, ACTL6A, AHCTF1, AKAP13, AKNA, ALDOA, ALYREF, ANXA2, ARID2, B3GLCT, BAZ1B, BRD7, CASP14, CCT8, CDC5L, CDC73, CDK9, CLTC, COIL, CPSF6,
CSNK2A1, CSNK2A2, CSNK2B, CTR9, CUL2, DDB1, DDX17, DDX21, DDX3X, DDX5, DDX50, DDX51, DHX15, DHX8, DHX9, DIDO1, DKC1, DLAT, DYNLL1, EEF1A1, EEF1B2P3, EEF1G, EHD1, EIF3B, EIF4ENIF1,
ELOA, ELOB, ELOC, ENO1, EPRS1, EXOSC10, EXOSC3, EXOSC8, EXOSC9, FASN, FEN1, FHL2, FIP1L1, FLG2, GAPDH, GARS1, GTF2I, GTF3C1, GTF3C2, GTF3C4, H1-1, H1-10, H1-3, H2AC18, H2AC7,
H2AC8, H2AZ2, H2BC10, H4C1, H4C16, HNRNPA1, HNRNPC, HNRNPF, HNRNPH1, HNRNPM, HNRNPR, HNRNPU, HRNR, HSP90AA1, HSP90AB1, HSPA1B, HSPA1L, HSPA2, HSPA5, HSPA6, HSPA8, HSPA9, HSPB1, ILF2, ILF3,
IQGAP1, KPNA2, KPNB1, LAS1L, LDHA, LEO1, LMNA, MAGED2, MATR3, MDC1, MKI67, NBEAL2, NCCRP1, NHP2, NOLC1, NONO, NOP10, NOP56, NOP58, NPM1, NUCLEOLIN, NUDCD2, NUMA1, NUP210, OSBPL5,
PABPC1, PAF1, PARP1, PBRM1, PCBP2, PCMT1, PCMTD2, PDE4C, PDE4DIP, PELP1, PHF3, PLOD3, POLR1A, POLR1G, PPP4R3A, PRDX2, PRKAR2A, PRKDC, PRPF19, PRPF40A, PRPF8, PRRC2A, PSMB6, PSMC6, PSMD2,
PUF60, PWP2, QKI, RACGAP1, RANBP9, RARS1, RBBP4, RBM25, RBM39, RCN1, RFC1, RFC2, RFC3, RFC4, RIF1, RPL10, RPL10A, RPL11, RPL12, RPL15, RPL17P39, RPL21, RPL23A, RPL3, RPL37A,
RPL4, RPL5, RPL7, RPL7A, RPL8, RPL9, RPLP0, RPLP1, RPLP2, RPS13, RPS14, RPS2, RPS24, RPS27A, RPS3, RPS3A, RPS4X, RPS6, RPS8, RUVBL1, RUVBL2, S100A9, SART3, SCAF11, SERPINH1,
SF3B1, SF3B2, SF3B3, SFPQ, SKIC8, SLTM, SMARCA2, SMARCA4, SMARCA5, SMARCC2, SMC3, SMC4, SNRNP200, SNRPB2, SNRPD1, SNRPD2, SNRPD3, SPSB2, SPTBN1, SRP14, SSRP1, SUGP1, SUPT16H, SYNCRIP, TARDBP,
TBL3, TCOF1, THEMIS, TJP1, TOP1, TOP2A, TOP2B, TP53BP1, TPI1, TPR, TRIM21, TRIM28, TUBA1B, TUBA1C, TUBA3E, TUBA4A, TUBB, TUBB2A, TUBB4B, U2AF1, U2AF2, UBR5, USP39, UTP3, VIM,
WDR82, XRCC5, XRCC6, YBX1, YBX3, YWHAB, YWHAZ, ZFC3H1
